Organism: Danio rerio
Source: FishEnrichr library GO Biological Process 2018
Set type: genes annotated to a Gene Ontology biological process

Genes (20):
- hsf4 (heat shock transcription factor 4)
- eya3 (EYA transcriptional coactivator and phosphatase 3)
- dna2 (DNA replication helicase/nuclease 2)
- ube2nb (ubiquitin-conjugating enzyme E2Nb)
- babam2 (BRISC and BRCA1 A complex member 2)
- setdb1b (SET domain bifurcated histone lysine methyltransferase 1b)
- rnf8 (ring finger protein 8, E3 ubiquitin protein ligase)
- eya4 (EYA transcriptional coactivator and phosphatase 4)
- uimc1 (ubiquitin interaction motif containing 1)
- ctc1 (CST telomere replication complex component 1)
- rnf168 (ring finger protein 168)
- dbf4b (DBF4B-CDC7 kinase regulatory subunit)
- rps3 (ribosomal protein S3)
- recql4 (RecQ helicase-like 4)
- babam1 (BRISC and BRCA1 A complex member 1)
- eya1 (EYA transcriptional coactivator and phosphatase 1)
- abraxas1 (abraxas 1, BRCA1 A complex subunit)
- setdb1a (SET domain bifurcated histone lysine methyltransferase 1a)
- eya2 (EYA transcriptional coactivator and phosphatase 2)
- dbf4 (DBF4-CDC7 kinase regulatory subunit)

Gene list: positive regulation of DNA metabolic process (GO:0051054)
